Signaling by NOTCH1
Homo sapiens, Harmonizome dataset Reactome Pathways 2014

Link: http://www.reactome.org/PathwayBrowser/#/R-HSA-1980143
Set type: pathway

Genes (72):
- ADAM10 (ADAM metallopeptidase domain 10)
- ADAM17 (ADAM metallopeptidase domain 17)
- APH1A (aph-1A gamma-secretase subunit)
- APH1B (aph-1B gamma-secretase subunit)
- ARRB1 (arrestin beta 1)
- ARRB2 (arrestin beta 2)
- CCNC (cyclin C)
- CDK8 (cyclin dependent kinase 8)
- CNTN1 (contactin 1)
- CREBBP (CREB binding lysine acetyltransferase)
- CUL1 (cullin 1)
- DLK1 (delta like non-canonical Notch ligand 1)
- DLL1 (delta like canonical Notch ligand 1)
- DLL4 (delta like canonical Notch ligand 4)
- DNER (delta/notch like EGF repeat containing)
- DTX1 (deltex E3 ubiquitin ligase 1)
- DTX2 (deltex E3 ubiquitin ligase 2)
- DTX4 (deltex E3 ubiquitin ligase 4)
- EP300 (EP300 lysine acetyltransferase)
- FBXW7 (F-box and WD repeat domain containing 7)
- HDAC1 (histone deacetylase 1)
- HDAC10 (histone deacetylase 10)
- HDAC11 (histone deacetylase 11)
- HDAC2 (histone deacetylase 2)
- HDAC3 (histone deacetylase 3)
- HDAC4 (histone deacetylase 4)
- HDAC5 (histone deacetylase 5)
- HDAC6 (histone deacetylase 6)
- HDAC7 (histone deacetylase 7)
- HDAC8 (histone deacetylase 8)
- HDAC9 (histone deacetylase 9)
- HES1 (hes family bHLH transcription factor 1)
- HES5 (hes family bHLH transcription factor 5)
- HEY1 (hes related family bHLH transcription factor with YRPW motif 1)
- HEY2 (hes related family bHLH transcription factor with YRPW motif 2)
- HEYL (hes related family bHLH transcription factor with YRPW motif like)
- HIF1A (hypoxia inducible factor 1 subunit alpha)
- ITCH (itchy E3 ubiquitin protein ligase)
- JAG1 (jagged canonical Notch ligand 1)
- JAG2 (jagged canonical Notch ligand 2)
- KAT2A (lysine acetyltransferase 2A)
- KAT2B (lysine acetyltransferase 2B)
- MAML1 (mastermind like transcriptional coactivator 1)
- MAML2 (mastermind like transcriptional coactivator 2)
- MAML3 (mastermind like transcriptional coactivator 3)
- MAMLD1 (mastermind like domain containing 1)
- MIB1 (MIB E3 ubiquitin protein ligase 1)
- MIB2 (MIB E3 ubiquitin protein ligase 2)
- MYC (MYC proto-oncogene, bHLH transcription factor)
- NCOR1 (nuclear receptor corepressor 1)
- NCOR2 (nuclear receptor corepressor 2)
- NCSTN (nicastrin)
- NEURL1 (neuralized E3 ubiquitin protein ligase 1)
- NEURL1B (neuralized E3 ubiquitin protein ligase 1B)
- NOTCH1 (notch receptor 1)
- NUMB (NUMB endocytic adaptor protein)
- PSEN2 (presenilin 2)
- PSENEN (presenilin enhancer, gamma-secretase subunit)
- RBPJ (recombination signal binding protein for immunoglobulin kappa J region)
- RBX1 (ring-box 1)
- RPS27A (ribosomal protein S27a)
- SKP1 (S-phase kinase associated protein 1)
- SNW1 (SNW domain containing 1)
- TBL1X (transducin beta like 1 X-linked)
- TBL1XR1 (TBL1X/Y related 1)
- TLE1 (TLE family member 1, transcriptional corepressor)
- TLE2 (TLE family member 2, transcriptional corepressor)
- TLE3 (TLE family member 3, transcriptional corepressor)
- TLE4 (TLE family member 4, transcriptional corepressor)
- UBA52 (ubiquitin A-52 residue ribosomal protein fusion product 1)
- UBB (ubiquitin B)
- UBC (ubiquitin C)
